NADP+ biosynthetic process
Rattus norvegicus, Gene Ontology annotations

The chemical reactions and pathways resulting in the formation of nicotinamide adenine dinucleotide phosphate (NADP+) from NAD+. NADP+ is a coenzyme that interconverts with its reduced form, NADPH, in many redox and biosynthetic reactions.

Identifier: GO:0006741
Synonyms: NADP (oxidized) biosynthesis; NADP (oxidized) biosynthetic process; NADP (reduced) biosynthesis; NADP (reduced) biosynthetic process; NADP anabolism; NADP biosynthesis
Parent terms: is a purine nucleotide biosynthetic process; is a NADP+ metabolic process; is a nicotinamide nucleotide biosynthetic process; is a NAD+ metabolic process
Aspect: biological process
Evidence codes: IBA biological aspect of ancestor; IEA electronic annotation; IMP mutant phenotype; ISO sequence orthology

Genes annotated directly (5):
- Idh2 (isocitrate dehydrogenase (NADP(+)) 2): involved in, IMP PMID:21641335
- Nadk (NAD kinase): involved in, IMP PMID:22550069; IEA; IBA; ISO
- Nmnat2 (nicotinamide nucleotide adenylyltransferase 2): involved in, ISO
- Nampt (nicotinamide phosphoribosyltransferase): involved in, ISO
- G6pd (glucose-6-phosphate dehydrogenase): acts upstream of or within, ISO
